cingulate gyrus, frontal part, right, superior bank of gyrus
Homo sapiens, Harmonizome dataset Allen Brain Atlas Adult Human Brain Tissue Gene Expression Profiles

Set type: tissue
Association: gene-tissue associations by differential expression of gene across tissues
Measurement: gene expression by microarray

High expression (230):
DTL, ENO1, ACOT2, GSDMD, RRP7BP, BCKDK, SLN, CDK1, FXYD6, OSR1, RASA4CP, GRIK4, INTS3, DBNL, PGA3, DENND6B, KLK5, GFUS, PGAP3, RIC8A, KRT1, CLPSL2, EMID1, LINC01140, ASB2,
GSG1, DNPEP, MON1A, FADS3, PRODH, ZFYVE21, RHCG, ENDOV, KCTD15, CYP1A1, BYSL, SRM, FZR1, STK25, MED16, POTEKP, NBAS, TMEM52, BRK1, OR1N2, GNB2, AP2S1, JAG2, SPPL3, SH2D1B,
AP2M1, VWCE, ACOT8, PNCK, FAM110C, CLU, ARHGAP25, ARHGDIG, NPM3, MYLK3, PPP5C, COL20A1, TMEM132A, ST3GAL1, GAS2L1, SLC29A4P1, GRK6, RHOV, OVOL2, ZER1, TNFRSF14, BCAN, CCDC24, GPT2, NUDT14,
AP3B2, NAA11, ADAP1, UBE2MP1, C12orf42, GRIN3A, MTCH1, BTBD6, PWP2, LOC644172, NPHS1, EDARADD, SLC25A48, ABCG5, PLCH1, OTUB1, SH3GLB2, GLDC, TECTA, CHID1, PCDH17, VSTM1, ARHGAP33, ERI3, CCND3,
ARL10, LOC440792, ADAD2, FHL3, EXOC7, PNMA6A, TCF25, BTBD2, GYPE, CCBE1, MCRIP1, PLPBP, PI4KAP2, CDC37, COPRS, ADCK2, PRKAA2, CNIH2, TGFBI, DCAF7, USP20, ANKRD18DP, SMYD5, USE1, DMAC2,
NMT1, CDH13, TTYH1, C1QL3, TMEM59L, PMM1, SKIC2, TUBA4A, FBXW9, DGCR6L, HTRA2, BTRC, RS1, TBCD, SYT17, DIAPH3, GPC1, SCARA5, GNB4, GRB2, GTPBP6, NLE1, ALPL, NAA10, AACS,
HAUS7, DDX51, TECPR1, UBXN11, LRRC24, CSN1S1, BOLA1, NUDT18, THRA, NSFL1C, POTEM, HBE1, TUBB7P, CORO1A, UBXN6, CLPS, POLE4, PCYT2, EMC8, GOSR2, TMEM233, PACS1, SEMA4F, GBA1, CRIP2,
PRRG3, USP9X, MAP6, FARP1, SLC39A12, PCDH20, BABAM2, ADSL, NR1H3, CEP170B, LAGE3, BAD, ALDOA, IGSF8, SBF1, FIBP, SNUPN, ATP6V0D1, WDR24, NAXE, HSD17B6, ADAMTSL3, DIO3, MT3, GPI,
CENPF, CTH, HGS, SLC26A4-AS1, TMED1, RGR, ATP6V0C, MEIS3, ESS2, TWIST2, FGF22, GLYATL2, IL34, CCN2, GMPPB, IQGAP3, TEX47, TUSC1, P2RX6P, KLHDC8B, CCDC124, PXMP4, TBC1D14, MZT2B, NIT1,
ALG1L1P, MAP1LC3A, LOC388955, STIM1, FZD8

Low expression (526):
ZNF766 ZNF383 THAP5 ZNF813 NLRP1 ALX3 CCDC89 FLJ37201 LOC644135 ZNF430 GREB1L TRIM4 GLYAT GIN1 OR10P1 SLFN11 KRTDAP PAXBP1 PSG11 ZNF442 ZAN HNRNPK ZNF582 CCNE2 ZNF479
SPAG1 TNF ZNF107 ZNF100 RBM7 OR6K2 ITIH1 TRIM55 ZNF676 ZNF114 ZNF224 VAX2 ZNF273 ZNF141 TOPORS CNTRL TMF1 ZNF714 ZNF181 NOX5 ONECUT2 TCAIM CDKN2A ZNF675 FRAT2
PTBP1 TFF2 ANTXR1 MGARP AP4E1 ZNF468 ITGB2 PLA2G10 ADAMDEC1 ZNF56P CCZ1B CYSLTR2 SLC30A6 ZNF253 CHD2 WFDC21P CLEC4M ACRV1 CD46 ZNF182 ZNF43 TRIM63 ZNF595 JAK1 KLHL15
ZBTB1 LMAN1 UPF2 ZNF66 ZNF788P TDRD1 AVP AMBP CILP F9 ZNF160 SUZ12 ZNF225 STMP1 RB1 HRC BICRA ZNF117 DCAF8L2 METTL14 MDM2 TPRKB HOMEZ ALX1 ZBTB33
CHD1 CEP44 SMC2 USH1G ZFP37 SOCS6 RP2 BMS1P1 MAML3 APIP SHLD2 UEVLD SAV1 LOC284825 SBSN CHIA ZNF620 ZNF92 ZBTB49 SLC10A5 SGO2 EIF2AK3 CEP120 CLEC1A ARHGAP27
BLOC1S5 NAA16 PYROXD1 LDHAL6A ZNF492 ZNF44 ZNF765 SCP2 IRX6 DHX40 MAJIN PHF6 THOC1 DEFB121 HNF1B OR5AP2 LOC284926 SLAIN2 RBM41 MOB1A RHO ZNF678 MYL4 TMEM272 MIMS2
ZNF570 STAG1 ZNF85 ROCK1 CAAP1 SENP6 NPAT WAPL RABGAP1L LINC01002 SULT2B1 CAVIN4 INVS ZNF597 MIRLET7BHG ZNF283 TAS2R1 LOC442517 ZNF493 TDRD3 NAA15 CDKN2AIP CCDC174 PCNX4 TLR10
MTERF3 DEFB123 CCNG1 MTFR1 OR2C1 AGMO ARHGEF15 ZBTB37 METTL4 KIF11 MAPK6 ZNF326 SMC5 RPP38-DT ZNF791 FOXB1 TRAM1 ECD LOC730110 ZNF728 TASOR2 CLK1 ZNF799 SLIRP-OT1 LOC284412
RNU12-2P KCTD14 FBXL4 LRRC49 ZNF484 ZNF812P SPINT3 UGT2B28 KIAA1143 CHRNA1 ZNF502 SENP7 GPX8 DDX18 USP38 PECR ZNF880 BAGE3 NEK1 ZXDB VCF2 SREK1 SWSAP1 GABPB1 NKAPL
KRTAP11-1 OR8S1 HTR1D ZNF137P CEP85L COQ10B CD209 CPB1 ACADSB POC5 LINC01061 LYAR ADAM6 CELA3A CCP110 DMRT1 OR2T27 RCAN1 LOX LRRC37A16P GFM1 POTED PRPF18 AP5M1 SOCS4
CYB5R4 HUS1 FAM157A MC5R KCNE1 LOC100130357 SLC25A35 ZNF561 RAPGEF6 PGGT1B FIGNL1 MARCHF7 WDR89 SMNDC1 MTREX LMO7DN ZNF525 ARRDC3 ZNF132 TAS2R19 DEFB129 BLZF1 RWDD1 NLRP2 PCGF2
RBBP4P1 RPS6KB2 ZNF644 RIPK3 CBR4 RPGR PKD2L2 ZNF443 LIMD1 ZNF625 ASB12 FHIP1A DDX3X HNRNPF PRKAA1 ZNF496 GOLGA8O GAFA1 NSL1 PBRM1 SUGT1P1 POLA1 MAB21L2 H1-6 RBL1
CEP85 DCAF13 MORC4 DCANP1 SNHG14 ABCD3 YTHDF3 OR2M2 PPP6R3 ASPN ZNF404 ZNF737 LOC100129104 ZNF138 CPA4 OMD ADAM10 PIGU KRTAP5-9 RIOK1 RNF20 ARHGAP11B METTL15 TNFSF14 ELK4
CALCB USP16 DCPH1 USP54 NUDT19 KCNRG HSPC081 CHST4 IRF2 ZNF726 CCL18 NUP43 SRSF10 PATJ THOC6 KRTAP10-5 AS3MT ST13 CLEC7A NUDT12 CHD1L USP17L8 CD2AP CCDC121 GPX2
OR4A15 LOC644450 MISP ZNF451 LENG8 C9orf85 SCAF11 HLTF ZNF300 ZNF638 CCNT2 SYS1 ZNF431 KRABD1 ZNF738 KLB VWA8 SMARCAD1 GALNT3 LOC728100 DUOXA1 ANGPT2 NMD3 HAND1 ZNF761
SLC1A7 PIGC ESM1 CMTM2 HNRNPA1L2 CCDC66 GXYLT1 CARF POLR3G SMOC2 OTC ZNF146 F2RL1 ARL13B ZBTB25 GNAI3 FCRL2 GABRA6 OR2T34 TSNARE1 FAIM ZNF600 MTMR7 FAN1 MINPP1
SLC2A3P1 TNRC6A LOC100132240 FOXR1 THAP10 ZNF740 SLC46A3 OSBPL9 SUN5 GALNT13 SPPL2C TOP1P2 RNF138 FERMT3 FIRRM LOC339059 LIN9 CD69 SMC4 MOGAT2 FOXN2 WASHC2C SINHCAF ATP10B B4GALT1
CSAG4 PMS2P1 HELB SMARCC1 OR8H2 UTP15 LOC493754 LOC389705 UBA6 BEND3P3 CCDC17 CCT8 OR6Q1 MMP21 GOLPH3 CKS2 TSKS DNAH9 SLC22A7 FRS2 ENPP3 STAM2 HPSE LOC151174 GPR32
MTRF1 PKN2 ZNF684 STRN FBXO42 ZNF613 TANK ITPRID2 ARMH3 LOC100128843 PCMTD1 HCG4B ZNF708 HAUS1 ZNF705D EPB42 TAF2 CCDC126 ZNF615 ZNF730 LIN7C LINC01249 BAGE4 ZNF486 DNAJC9
KRTAP5-2 ARHGAP29 PHKA1 PATE3 LRCH4 IDE RASSF4 BARX2 LOC284648 PATL1 SERTAD3 WEE2-AS1 GUSBP1 ADH4 UBOX5 FLT1 IGF2BP2 GPR148 PLG RAP1B DDX43 MAFIP BIRC6 CCDC61 RNF183
ZNF626 TTLL2 DENND6A SUPT20H HSPA4L PPP1R8 SKA2 USP8 ZNF83 NME3 OR51S1 ENTPD5 IL27 SON WFDC3 TUBE1 NCR2 MFAP3L SMCHD1 NAT1 GEMIN5 ELOVL7 CHRNA5 BANK1 ICE2
HERC3
